Breast Carcinoma (part 1 of 2)
Homo sapiens, DisGeNET, all sources

UMLS: C0678222
Class: Neoplastic Process

Score 0.3 or more (539):
TP53, AKT1, BRCA1, BRCA2, CASP8, ESR1, KRAS, PIK3CA, PTEN, CHEK2, PALB2, BRIP1, NOTCH2, AKT2, CDKN1B, EP300, ERBB2, FGF3, FGF4, FGFR1, FOXA1, HRAS, MMP1, NOTCH1, RB1,
TBX3, BAP1, PDPK1, NCOR1, ZNF366, ATM, BARD1, CCND1, CDH1, CDKN2A, CTNNB1, ERBB4, FGFR2, KRT8, LSP1, MDM2, MDM4, MAP3K1, PHB1, RAD51, RAD51C, RAD51B, XRCC3, PPM1D, NCOA1,
ZNF365, PHGDH, TOX3, FTO, HMMR, RNF115, H19, PRC1, RB1CC1, LGR6, KCNH1, SLC67A1, NRIP1, FGF10, STXBP4, NQO2, EXO1, DAP3, RAD54L, ATG10, PTPRD, ZC3H11A, FLACC1, NAT2, ABL1,
ADAM10, PARP1, JAG1, AHR, APRT, AR, AREG, BAG1, BAX, BCL2, BMP2, BMP4, BRAF, CAT, CAV1, CCNE1, CHEK1, COMT, CLDN4, CSF1, CSF1R, CSF2, CSF3, CST6, CYP1A1,
CYP1B1, CYP2D6, CYP3A4, CYP17A1, CYP19A1, CYP24A1, NQO1, DNMT1, DNMT3A, DNMT3B, E2F1, EGF, EGFR, EPHB4, ERBB3, ESR2, ESRRA, ETS2, ETV4, EZH2, F3, FASN, FOXM1, FLT1, FN1,
FOS, MTOR, GATA3, GJA1, GPI, GPER1, GPX1, GRB7, GSTP1, H2AX, NRG1, HIC1, HIF1A, HMOX1, HRG, HSP90AA1, IFNG, IGF1, IGF1R, IGFBP5, IL1B, IL6, CXCL8, IL10, IDO1,
JUN, KDR, KIT, KRT5, KRT14, STMN1, LEP, LEPR, LOXL2, MKI67, MMP2, MMP3, MMP9, MMP14, ABCC1, MST1, MTHFR, MTR, NOS3, NOTCH3, NOTCH4, YBX1, ROR1, PAEP, PAK1,
PGR, ABCB1, SERPINB5, PIK3CB, PIN1, MAP2K7, KLK10, PTGS2, PTHLH, RAF1, RARA, RARB, RECQL, CXCL12, SFRP1, SLC2A1, SLC5A5, SNAI2, SNAI1, SNCG, SOD2, SPP1, SRC, STAT3, STAT5A,
AURKA, SULT1A1, ZEB1, TERT, TFAP2A, TFRC, TGM2, THBS1, TNF, TOP2A, TP53BP1, TP73, TXN, TYMS, VDR, VEGFC, VIM, WT1, XRCC2, CXCR4, NCOA3, ARID1A, BCAR3, TNFSF10, CLDN1,
ABCG2, APOBEC3B, ZEB2, NDRG1, YAP1, HOXB13, AGR2, HPSE, IL24, UBE2C, DKK1, SIRT1, SLC39A6, SETBP1, SETD2, FOXP3, WWOX, FBXW7, L3MBTL3, MTDH, MALAT1, BCAR4, MIR10B, MIR126, MIR141,
MIR145, MIR146A, MIR200B, MIR200C, MIR205, MIR206, MIR214, MIR221, MIR222, MIR29A, ALK, DHFR, EPOR, NOS2, SERPINB2, TUBB3, NISCH, PPARGC1B, HES1, IFNB1, IGFBP7, MIF, RELA, SLC2A5, INPP4B,
GPNMB, SLCO1B1, APOBEC3A, MIR152, MIR342, MIR429, BIRC5, CD74, CDH5, CPT1A, ENO1, FLNA, KRT18, MFGE8, SFRP2, PER3, SLC16A3, FST, LAMTOR5, CADM1, LEF1, EMSY, MIR127, CD40, DDIT3,
DPYD, HP, PIM1, PTGS1, RBM3, MAP2K4, ADAMTS1, NCOA2, DLL4, MIR132, MIR301A, MIR489, BCL2A1, C1QBP, CFL1, LPAR1, FHL2, GPX4, HOXB9, MME, PLA2G4A, RPS6KB2, CCL20, NR2F1, WNT10B,
DEK, STC2, JMJD6, MIR10A, OCLN, ACHE, ADAR, BCHE, ELK3, GPX2, GZMB, LDHB, CXCL9, MYH9, RPS6, SHMT1, TFPI2, KMT2D, ARTN, THEMIS2, H6PD, ANGPTL4, PBRM1, ARRDC3, FKBPL,
FOXQ1, NORAD, ACVR1, BIRC2, BMPR2, CDA, CENPF, CNR2, DSC3, EDNRB, EFNA1, FBL, MECOM, FABP7, HHEX, HSPA1B, MAL, NFKBIA, RRAD, SFRP5, SREBF2, ICAM5, TP53BP2, CUL5, TNIP1,
DLL1, MED28, ADAM33, LRRC3B, AFP, ARF1, ARHGDIA, BTK, CDH2, DES, EFEMP1, LLGL2, MEIS1, RGS2, RPS4X, SLC2A2, NSD2, EIF2S2, MAP3K13, AKAP12, TCL1B, MED12, APC2, EPB41L3, SYNE1,
LIMD2, CTU1, ZNF404, MIR101-2, MIR24-2, NUDT2, ATP7B, CASP7, CCNH, CRHR1, DIO3, NR2F6, GRIK2, CXCL3, HNRNPK, HNRNPL, IBSP, JAG2, NDUFS3, NMBR, NRCAM, PDGFA, PDZK1, RXRB, SIM1,
UMPS, H2BC4, SYNJ2, HERC2, SLC28A1, REPS2, STARD8, UBD, LBX1, DEPP1, BTN3A2, COTL1, HEY2, HEYL, PABPC1, MRPS23, RMND1, ELP3, TRERF1, GALNT16, SLC2A10, RSPO3, RCCD1, SPATA18, FGD5,
SLC10A6, MIR31HG, MNX1-AS1, ACTA2, ALDOA, ARAF, CLIC1, COL7A1, EEF1B2, EEF2, GDF10, GNAI2, CXCL2, GUCY1A2, H1-2, HADHB, HOXD11, IGBP1, EIF6, LLGL1, MAN2C1, MT3, PPP1R12B, PDE2A, NECTIN2,
RPL23A, RPL31, RPLP2, RPS7, RPS8, SMARCD1, TLE3, UPK1B, VEGFB, ELP1, TP63, ZNF432, MRPL19, LRRC37A, TANK, HNRNPR, B4GAT1, CCT5, KLHDC10, VPS39, HEY1, RIBC2, CLUL1, MRPS28, MRPL13,
ITSN2, MRPS7, EVL, PCDHGB6, CMC2, MRPS22, ARID1B, ZSWIM5, TRMT11, RIC8A, MRPL9, DYNC2H1, TMEM25, H2BC12, MACIR, ALKBH8, ATP6AP1L, LDHAL6B, KLHDC7A, METTL6, UBLCP1, CD109, RALYL, TAFA4, NOP9,
DTX3, NUDT17, NSUN6, RNF182, SNX32, ANKRD34A, CTU2, LINC00671, PLEKHD1, HAPLN4, MIR345, LRRC37A2, KANSL1-AS1, ZNF667-AS1

Score 0.1 to 0.3 (914):
PSMB9, APC, CD34, CDKN1A, CUX1, XRCC6, GSTM2, MSH6, HLA-A, HSPA4, SMAD4, MAPT, MLH1, MRE11, MSH2, NBN, PRKN, PVT1, RAD51D, STK11, TCF7L2, TGFBR2, TLR1, TRPS1, TWIST1,
SLC4A7, RAD50, FOXP1, MRTFA, CASC16, PRSS46P, SUB1, ESRRG, WRN, CCDC170, POLD1, RBBP8, COL1A1, IDH2, SREBF1, KRIT1, SIAH2, CFLAR, TET2, KLLN, FOXK2, ITPR1, ARHGEF5, TACC2, RNF146,
ANTXR1, LINC00511, CASC9, BMPR1A, HLA-B, IDH1, PTPN9, BCL2L11, FRY, AKAP9, TAB2, BABAM1, CASZ1, CBX8, AHRR, USP28, ANKLE1, AMFR, EBF1, FH, PEX14, PKD2, POLE, PPP2R1B, SDHB,
WNT3, SLC14A2, FAF1, PALLD, PARVB, ZMIZ1, SLC25A21, JMJD1C, HCN1, MIR4435-2HG, ANXA13, ARHGAP5, EGR2, INCENP, KCNN4, MTX1, OPCML, PCNT, PDE4D, PIP4K2A, POU5F1B, PTPRN2, RASA2, ATXN1, ATXN7,
ELL, H2BC6, PLA2G6, CDC14A, SPAG6, IST1, SH2B3, ADAM29, CD160, RALY, PDS5B, MAST2, SIK3, ZFPM2, GPR161, TPK1, NIN, RIN2, CDKAL1, TENT5A, BCAS4, GRAMD1B, HIVEP3, DCLRE1B, TRIM46,
ZKSCAN3, MCM8, MIER3, MAGI3, CASC15, CCDC88C, CASC8, CDKN2B-AS1, NAT1, ABCF1, ABO, ACO2, ACTB, ADCY3, ADCY8, ADCY9, ADH1C, ADM, ADRA1A, ADRA2B, ADRB2, AGER, AGT, AGTR1, ALB,
ALCAM, ALDH1A1, AKR1B1, AMH, ANGPT1, ANXA1, ANXA2, ANXA5, ANXA6, APEX1, XIAP, APOE, KLK3, FAS, STS, ATF3, ATR, BACH1, BBS2, BCL6, BDNF, BLM, BMI1, BMP6, BMP7,
BRS3, BSG, KLF5, BTF3P11, CA9, CA12, CALCR, CALR, CASP3, CASP9, CASR, RUNX2, RUNX1, RUNX3, CCK, CCNB1, CCND2, CD36, CD44, CD47, CD68, CD151, CDK1, CDC25A, CDC42,
CDK2, CDK4, CDK6, CDKN2B, CEACAM5, CEACAM3, CEACAM7, CHI3L1, CHKA, CISH, CLU, CMA1, CCR5, CCR7, COL8A1, COL11A2, COX8A, CLDN7, CPOX, CREB1, CRK, CRP, MAPK14, CTAA1, CCN2,
CTLA4, CTNNA2, CTNND1, CTSB, CTSD, CTSL, CYP1A2, CYP2B6, CYP2C19, CYP27B1, DACH1, DAPK1, DCN, ACE, DHCR24, DLX4, ATN1, DUSP1, E2F4, TYMP, EDN1, EDNRA, EGR1, EPHA2, EIF4E,
EIF4EBP1, ELAVL2, ELF3, CTTN, EPAS1, EPHB2, EPHB6, EPO, ERCC1, ERCC2, ERCC4, ERCC5, ESRRB, ETS1, EXT2, F2R, F2RL1, FANCD2, PTK2B, FDXR, FEN1, FGF1, FGF2, FGF7, FGFR4,
FHIT, VEGFD, FOXC1, FOXO1, FOXO3, FOSB, NR5A2, FUT4, GABPA, GAPDH, GBA1LP, GH1, GIPR, GLI1, GLS, GNGT1, SFN, CXCR3, GPR42, GRB2, GRN, NR3C1, CXCL1, GRPR, GSK3B,
GSTM1, GSTT1, HAS2, HDAC1, HFE, HGF, HK2, HLA-G, HMGB1, HMGA1, HNF4G, HPGD, HSD17B1, HSF1, HSPA5, HSPB1, HSPB2, HTC2, TNC, ICAM1, IFI27, IGF2, IGF2R, IGFBP2, IGFBP3,
CCN1, IL1A, IL2, IL4, CXCR2, IL11, IL15, IL17A, IL18, INSR, ITGA6, IRS1, ITGB1, ITGB3, JAK2, JUNB, JUND, CD82, KISS1, KRT19, LASP1, LCN2, LDHA, LGALS1, LGALS3,
LIG4, LMNA, LMX1B, LNPEP, LOX, LPA, EPCAM, SMAD2, SMAD3, MAP4, MCAM, MCL1, MET, MFAP1, SCGB2A2, MGMT, MMP7, MMP8, MMP11, MMP13, MN1, MPO, MRC1, MSH3, MT1E,
MT-CO2, MTNR1A, MTRR, MUC1, MUTYH, MYB, MYBL2, MYC, MYD88, MYL3, MYO9B, NUCLEOLIN, NEK2, NEU1, NFE2L2, NFIX, NFKB1, NGF, NHS, NME1, NPY, NPAS2, NRAS, NT5E, NTHL1,
NTRK1, ODC1, OGG1, TNFRSF11B, OSM, SERPINE1, CNTN3, PAX9, PCNA, PDCD1, PDK1, PECAM1, PFN1, SERPINB6, PIK3CD, PIK3CG, PIK3R1, PIP, PITX2, PKM, PLAG1, PLAT, PLAU, PLG, PLK1,
PML, POLR2J, PON1, POU5F1, PPARA, PPARG, PTPA, PRKAA1, PRKAA2, PRKAB1, PRKACB, PRKCA, PRKCB, PRKDC, PRKG1, MAPK1, MAPK3, MAPK7, MAPK8, PRL, PRLR, PROS1, KLK6, PSEN2, PSG2,
PSMD9, PTH, PTK2, PTK6, PTPN1, PTPN11, PXN, RAC1, RASA1, REN, RET, RNASE3, ROS1, RPE65, RPS6KB1, RRM1, S100A4, S100A6, S100A7, S100A8, S100A9, S100B, SATB1, ATXN2, SCD,
CCL2, CCL5, CCL18, CCL21, SDC1, SDHC, SDHD, SELE, SET, SHBG, SIX1, SKP2, SLC9A1, SLC16A1, SLC19A1, SLC22A3, SLC22A4, SLN, SMARCA4, FSCN1, SOAT1, SOX2, SOX4, SOX9, SOX10,
SP1, SPARC, SST, SSTR4, ST14, STAT1, STAT5B, STAT6, STC1, SULT1E1, SYK, TAC1, ADAM17, TAGLN, MAP3K7, TAFAZZIN, HNF1B, TEK, TFAP2C, TFF1, TFF3, TGFA, TGFB1, TGFBR1, TIMP1,
TIMP2, TIMP3, TLR4, TNFRSF1A, TNFRSF1B, TNNT3, TNS1, TPD52, TSG101, UGT2B7, COL14A1, UVRAG, VASP, VCAM1, VEGFA, EZR, VIP, NELFA, WNT1, WNT5A, XBP1, XPC, XRCC1, XRCC4, ZFP36,
ZNF37A, ZNF45, ZNF184, ZNF217, BTG2, USP7, AIMP2, MLLT10, ADAM12, FOSL1, HMGA2, TAM, CNTNAP1, LMO4, TNFSF11, IRS2, EIF3A, BECN1, DNAH11, TNFRSF11A, TNFRSF10B, NRP1, PROM1, NR1I2, SPHK1,
SQSTM1, SGCE, MBD2, HSPB3, SOCS3, CLDN6, DIRAS3, MTA1, NEURL1, LPAR2, HACD1, PTTG1, KLF4, NREP, CD163, SLIT2, PPIG, KL, NHERF1, ADIPOQ, COX5A, GRAP2, GSTO1, NPEPPS, BCAR1,
CLOCK, CREB5, NCOR2, TRAF4, KLK4, IKBKE, GREB1, HDAC9, KEAP1, SCO2, SRA1, HDAC6, ABCB6, SCAMP2, NAMPT, ABCA8, DLC1, PRMT5, SEC23B, CAP1, CARM1, MYBBP1A, CIB1, ZNRD2, CXCL13,
ARFGEF1, SORBS1, SMC2, AHSA1, PDLIM5, POSTN, KHDRBS1, CXCR6, CTCF, DCTN6, AP4B1, RFPL1S, NES, KDM5B, SLC17A3, SEPTIN9, WASF3, PGRMC1, LILRB1, PPARGC1A, MTMR11, CKAP4, COPS5, TRIM31, ADAM30,
ATE1, BTN2A1, RASSF1, FILIP1L, PHB2, EFR3B, MAST1, SV2C, KDM1A, TNRC6B, TBC1D9, WDR43, ASTN2, ZC3H7B, TTC28, DICER1, SIRT3, BRD4, SMUG1, PHLDA3, PITPNB, SPDEF, BRMS1, RNF19A, POLDIP2,
TBC1D29P, TSPAN16, PELP1, PPA2, AGO2, PDCD4, HPGDS, MCAT, MCTS1, CD274, GRHL1, HOOK2, PSAT1, ERVW-1, F11R, TMED7, DERA, KMT5B, HSD17B7, GDE1, TLR9, ANKIB1, KRT20, UGT1A1, GATAD2A,
TRPM7, RNF43, TASOR2, BANP, SLC52A1, INTS10, LAPTM4B, PIDD1, MEG3, CDCA7L, IL17RB, NLRP2, FRMD4A, ASH1L, BAIAP2L1, RETN, OTUD7B, SLC12A9, ACKR3, INTS2, SEMA6A, PREX1, CIP2A, CPNE5, ZNF410,
NLRC4, MPP4, ZNF350, PPCDC, BRCA3, GAS5, HEATR6, XPNPEP3, DNAJC1, SOX17, EBF2, GAREM1, TRAK2, SLC52A2, MUL1, MCPH1, PARP8, VTCN1, AAGAB, LIN28A, TEFM, BAALC, CCDC134, ZNF613, ATAD5,
TNIP3, PPP1R2C, CD276, COL18A1, POLR1HASP, NECTIN4, OR5V1, OR12D3, ARHGAP24, CHST9, BCL2L12, L3MBTL2, TMTC1, USHBP1, ZNRF3, BRMS1L, CMSS1, TTBK1, TUBA1C, ABCC11, CABLES1, SCGB3A1, PRDM6, MUC16, POM121L2,
PRRT2, SCAND3, ANIB1, ADSS1, CDYL2, CNTD1, EMID1, SLCO6A1, POGLUT3, PWAR1, AQP4-AS1, HORMAD2, CATSPERT, CMC1, NEK10, SCFD2, CBLL2, C11orf65, SSBP4, CYP4Z1, SPAG17, ARHGAP27, RTKN2, FBXL13, ZBTB38,
NEAT1, KANSL1, KCTD1, HYCC2, TAS2R64P, DPY19L2P2, PADI6, TICAM2, DAP3P1, GSTK1, YJEFN3, LINC-PINT, VGLL3, LEKR1, ADAMTS7P3, LINC01376, LRRD1, LINC01194, MIR100, MIR122, MIR125A, MIR139, MIR140, MIR142, MIR143,
MIR148A, MIR155, MIR17, MIR18A, MIR182, MIR191, MIR195, MIR19B1, MIR20A, MIR200A, MIR203A, MIR204, MIR21, MIR210, MIR22, MIR223, MIR27A, MIR27B, MIR29B1, MIR29B2, MIR30A, MIR30C2, MIR31, MIR34A, MIR93,
MIR96, STAG3L2, MIR335, MIR340, MIR373, MIR375, MIR20B, MIR497, MIR499A, CYP51A1-AS1, POU5F1P3, RPL23AP53, POU5F1P4, EMBP1, UCA1, PHLDB3, LINC00623, CCR2, DIRC3, LINC00886, LINC00583, HOTAIR, ASTN2-AS1, ZSCAN16-AS1, RPL12P42,
ARRDC3-AS1, NBPF10, PGAM1P5, LINC00240, CD24, TMED7-TICAM2, ZBED6, BAALC-AS1, PROX1-AS1, ARL17B, L3MBTL2-AS1, PRC1-AS1, COMMD3-BMI1, ERVK-20, PCAT1, ERVK-18, LINC-ROR, LINC01416, TH2LCRR, LINC02143, PKN2-AS1, LINC01488, OR2A1-AS1, HORMAD2-AS1, LINC02284,
TRIDDENT, DLX2-DT, PPM1K-DT, LINC02068, LINC02829, LINC02621, RN7SL108P, MIR5689HG, MTCO2P12, LINC02646, LINC02236, ERVK-32, H3P23, H3P10

Score below 0.1, mostly text-mined (5322):
ANGPT2, ARF6, BCS1L, BNIP3, CCND3, CD80, CDC25C, CDK7, CDKN1C, CDX2, CKS1B, CRYAB, CTBP1, EPHA3, FLT4, FOLH1, GDNF, GHRH, GLO1, GSN, HOXA5, HOXB7, HOXD13, IFNA1, IFNA13,
IGFBP1, IL1RN, IL13, CXCL10, CYP4F3, MEN1, KMT2A, MT1F, MT1JP, MT1L, NEDD9, NTRK3, P2RX5, PAWR, PRNP, RNU1-4, RRAS, S100A1, SLC20A1, SSTR2, TPT1, TSC2, TTK, UBE2I, UGCG,
VIPR1, PCGF2, RASSF7, RECK, ABCC3, CCN6, CCN5, XPR1, PIWIL1, MELK, NR1I3, TRIM28, PAK4, FERMT2, MMRN1, RHOBTB2, KLK5, WWTR1, MYOF, INTS6, RNU1-1, DKK3, PRSS50, KCNIP3, ING4,
OTUD4, MIB1, FANCM, SMURF2, SMYD3, GATM, NANOG, GRHL2, SRCIN1, TCHP, ZNF469, STARD13, ANKRD30A, MUCL1, MIR137, MIR149, MIR26B, MIR193B, LINC01672, ANXA3, APOA1, APP, FASLG, RHOA, BMAL1,
BAD, BUB1, CD9, CDH3, CDKN3, CEBPB, CEBPD, ABCC2, ATF2, CRY2, VCAN, CTAG1B, GADD45A, DDX3X, DDX5, TIMM8A, EIF4G1, EPHX1, FANCC, FGF8, GDF2, GHR, PRMT1, ING1, ITGA5,
ITK, LUM, MCC, MGP, MSMB, MSN, MT1A, MT1B, MT1H, NFATC2, PAPPA, PDGFRB, POU1F1, PRKD1, PTCH1, RPS6KA1, RPS6KA3, RRM2, SOD1, STIM1, TCF4, TFPI, TGFBI, TLR3, TOP1,
HSP90B1, USP9X, AXIN2, CUL4A, CDK10, IQGAP1, PER2, CCNE2, ARHGEF2, GDF15, NR1D1, MVP, AKT3, MRPS30, RAB40B, PTP4A3, WWC1, WBP2, LPAR3, BBC3, SGSM3, GMNN, ADIPOR1, SIRT6, ANO1,
MTA3, TRIB3, CCAR2, WNK1, FSD1, FSD1L, HAVCR2, ORAI1, LMTK3, CKS1BP7, CTCFL, KMT5A, MIRLET7B, MIR15A, MIR183, MIR29C, MIR30C1, MIR320A, MIR34B, KRT8P3, MICA, LOC107987479, ACACA, ADH1B, ALDH1A3,
AXL, CEACAM1, BIK, BTG1, TSPO, DDR1, CALCA, CAMP, CAV2, CD59, CDC20, CDH13, CRABP2, CREBBP, CTSK, CYP2E1, CYP11A1, DUSP4, ECM1, ELF5, ENG, ETV6, FABP4, FBLN1, FKBP4,
FOXF1, FLOT2, G6PD, GRM1, GRP, GTF2H1, HNF4A, HOXA1, HOXD10, AGFG1, HSPA8, IKBKB, IL2RA, IL6ST, CXCR1, ILK, EIF3E, LGALS7, LIMK1, LRP1, LTA, SMAD7, MBL2, MT1G, MT1M,
MT1X, MT2A, PEBP1, PRDX1, PKD1, PLXNB1, PPARD, MED1, MAP2K1, PTPN6, PVR, RAC3, MOK, RBP1, RFC1, ROCK1, SAFB, CXCL5, SLCO1A2, TRIM21, SYT1, TGFB2, TLR2, TM7SF2, NR2C2,
TRAF2, TXNRD1, UCHL1, KDM6A, VHL, TRIM25, MLRL, FZD4, NR0B2, DYRK2, BHLHE40, HDAC3, TIMELESS, CLDN2, SLC16A4, EBAG9, RASAL2, CXCL14, GAB2, DNM1L, HAX1, ATG7, TXNRD2, TXNIP, POLQ,
PLAC1, STARD3, WDR5, FSTL1, PHLDA1, KDM4B, ZNF423, SEC14L2, DAPK2, NUP62, PART1, IL17B, RPS6KA6, UHRF1, CERS2, DCTN4, TNFRSF12A, TRPV6, RBM38, NDRG2, GOLPH3, GORASP1, GGCT, TET1, TMPRSS13,
PPP1R1B, LMLN, PRAP1, PIWIL4, CYP4Z2P, OXER1, GPRC6A, CTAG1A, MIR106B, MIR150, MIR185, MIR17HG, MIR423, MIR424, MIR503, MT1IP, LGALS7B, MIR590, NR0B1, ALOX5, ANPEP, ARR3, ASAH1, ATF4, AVP,
CXCR5, ZFP36L1, BST2, CALM1, CBR1, CCNA2, CD40LG, CETN1, CGA, COMP, MAP3K8, CLDN3, CRH, CRMP1, CRYZ, CSNK1E, CXADR, CYP2C8, CYP3A5, BRINP1, DECR1, DPP4, ELANE, EYA2, FABP3,
FABP5, FAP, FAT1, FOXF2, FLI1, FMR1, FOLR1, FYN, GC, GHSR, GLB1, GLI2, H2AZ1, HLA-DRB1, NR4A1, HPN, HSD11B2, IARS1, ID1, IGFBP4, IL7, IRF1, KPNA2, LIFR, MAD2L1,
MB, CD200, NEUROD1, NF1, GNE, NRF1, NUCB2, P2RY2, PC, PDGFRA, SERPINF1, PFKFB3, POLB, POLG, POMC, POU4F2, PRKAR1A, PRKCD, PRKCZ, PSMD10, PTN, QSOX1, PTPN12, PTPN13, RAD52,
OPN1LW, REST, RSU1, RXRA, CCL22, SRSF3, SHC1, SIPA1, SLPI, SOS1, SPG7, SULT2A1, TACC1, TACR1, TBX1, PRDX2, THRB, TPD52L1, UCP2, UGT2B17, NR1H2, VAV2, WEE1, WNT7B, XIST,
YWHAZ, NR4A3, TAGLN2, ULK1, BCAS1, AKR1C3, SOCS1, RIPK1, KAT2B, RNF8, GPRC5A, USP14, NMI, LATS1, AURKB, IL32, PDLIM7, CHST3, RGS6, ISG15, SETDB1, MFN2, DLEC1, LRPPRC, EBI3,
TRIM13, NET1, BCAS2, CITED2, NDC80, SMR3B, RALBP1, ERP29, MLLT11, RAB31, PSIP1, KLRK1, KDM2A, SASH1, SGK3, LRIG1, TES, SND1, LAMTOR2, FLVCR1, RGCC, PYCARD, EFEMP2, KLK14, IL22,
SDF4, ZBTB7A, UIMC1, LY6K, PIWIL2, ZNF654, LARP6, SAGE1, KDM3A, PBK, SULF2, SLC2A4RG, CHPT1, PNPLA2, AICDA, ANKRD36B, KMT2C, RHBDF1, CDCP1, GALNT14, ZNF703, SHARPIN, MIEN1, SLX4, BEX2,
KRT88P, TSLP, ORAI3, TP53INP1, AZIN2, MRGPRX3, MRGPRX4, GSTO2, KLF17, GPR151, PRIMA1, MED19, MRGPRX1, EPHA10, GADL1, STING1, USP17L2, LIAT1, MIRLET7C, MIR107, MIR19A, MIR23A, MIR23B, MIR98, MIR99A,
VN1R17P, GPR166P, MIR148B, MIR381, MIR449A, MIR451A, MIR409, MIR485, MIR146B, MIR494, MIR455, CXADRP1, DSCAM-AS1, KLRC4-KLRK1, ACTN4, APOB, AQP3, AQP5, RHOC, ZFHX3, ATP2A3, ATP2B2, AZGP1, BID, DST,
VPS51, CALM2, CALM3, CD14, MS4A1, CD33, CDH11, CDK3, CDK8, CEBPA, CLCN3, KLF6, CSH1, CSNK1D, CST3, CTSO, CTSS, CYLD, CYP2C9, DCC, DDT, DLD, DMBT1, DMP1, E2F2,
E2F3, S1PR1, EPHA1, EPHA5, ERN1, EYA1, F5, FANCA, ACSL4, FBLN2, FBP1, FCGR3A, FOXC2, FOLR2, GATA2, GATA4, GJB2, GCLC, GOT2, GSTA1, HDAC2, HDGF, HLA-C, HLA-DOA, HMGCR,
FOXA2, HNRNPU, HOXA10, HPR, PRMT2, HSD17B2, HTN3, IGSF1, IL1R1, IRAK1, ISG20, ITGA2, ITGB2, ITGB4, JAK1, KCNJ3, KIFC1, LAG3, RPSA, LPO, LTF, SMAD1, MCM2, MECP2, MMP17,
MST1R, MUC2, MUC4, MYOD1, CEACAM6, NEDD4, NEK3, NF2, NOP2, CCN3, OXTR, PA2G4, PCSK6, PAK2, PAX6, ENPP2, PER1, PGF, PIK3R2, PLCG1, PMP22, PPIA, MAPK9, MAP2K5, LGMN,
PTGER4, PTPRJ, PTPRO, RAD21, PLAAT4, RASGRF1, SNORD15A, ROBO1, RORA, SAI1, SDCBP, SGK1, ST3GAL1, ST8SIA1, SLC6A4, SRD5A2, SRY, SSX2, TBX2, TERC, TFAM, TFF2, THRA, THRSP, TIAM1,
USP4, UTRN, VAV1, VDAC1, VTN, XK, YY1, PRDM2, PTP4A2, FZD1, DENR, DYNLL1, PEA15, TNFRSF10A, IL18R1, SOCS2, CCN4, ARHGEF7, WASL, F2RL3, EIF2AK3, ABCG1, MDC1, PCLAF, KIF14,
HDAC5, CDK2AP2, STUB1, AKR1A1, VAV3, SCGB1D2, EBP, POLD3, PPP1R13L, CCL27, NMU, BRD8, PIM2, WWP1, RPP14, GALNT6, PADI2, KLF8, NLRP1, ZHX2, KDM4C, CDK19, RRS1, SATB2, PPP1R13B,
NCSTN, NCS1, SF3B1, ANGPTL2, PRAME, CORO1C, SH3BP4, POT1, SIN3A, PRPF31, GNL3, NUPR1, FOXD3, TBK1, EEF2K, HUNK, SIRT7, SF3B6, GINS2, ARID4B, ANLN, FBLIM1, BCAS3, ALKBH5, NSD3,
PINX1, RMDN3, NSUN5, PAG1, PDGFC, RAB25, SMURF1, SALL4, DANCR, S100A14, RHBDD2, GATAD2B, MTUS1, KLHL1, SCUBE2, HAMP, PRDM14, IL25, MARCKSL1, DHRS11, CAMKMT, NAA25, MAP1LC3B, ABRAXAS1, ECRG4,
SNORD35B, KISS1R, SPZ1, UBASH3B, RERG, SNORD14B, SNORD14C, SNORD14D, SNORD14E, IL33, DNER, CTHRC1, DCD, AMOT, FSIP1, NPNT, LYPD5, HSD17B13, PWAR4, LIN28B, MIR106A, MIR144, MIR190A, MIR192, MIR193A,
MIR215, MIR7-1, MIR7-2, MIR7-3, MIR135B, MIR339, MIR374A, MIR202, MIR519D, MIR542, MIR421, MIR638, MIR655, MIR708, MIR190B, SYCE1L, MAGI2-AS3, TMX2-CTNND1, SPRY4-IT1, NKILA, H3P8, ABCA1, ABCA4, ALOX12, B2M,
BAK1, BCL3, BGLAP, PRDM1, BUB1B, CA2, CASP10, CD28, CD63, CDK5, CDK9, CDKN2C, CDO1, CFTR, CGB3, RCC1, COX11, CPB2, CPT2, CSE1L, CSH2, CSK, CSPG4, CYP27A1, DAB2,
CD55, DAP, DNASE1, DPEP1, ECT2, EEF1A2, EEF1B2P2, ELAVL1, ELK1, EMP3, EPS8, F2, FGF13, FGFR3, FKBP1A, FLNB, GAST, GAB1, GATA1, GFRA1, GPC3, GNRHR, GPX3, GSTM3, HIVEP1,
HLA-DQB1, HNRNPA1, HOXC8, HOXC10, HSPA2, HSP90AB1, HYAL1, IL6R, IL9, IRF6, ISL1, ITGAV, KLK1, KLK2, KRT17, LALBA, LBR, LDLR, LHCGR, LIF, LRP6, TACSTD2, MARCKS, MAZ, CD46,
MDK, MSI1, MSR1, MT-ATP6, MTTP, NELL1, NFKB2, NGFR, NME2, NPM1, DDR2, NTSR1, P2RX7, PAX2, PAX5, PFKFB4, PI3, PLAUR, PLCD1, PLD2, PLOD2, PLS3, PMS2, PRRX1, PPID,
PPP1R1A, PRG2, EIF2AK2, PTBP1, PTPN2, PTPRA, PTPRC, PTPRF, PTX3, RAB27A, RAB27B, RAP1A, KDM5A, RBBP7, RBL2, RNASEL, RNF2, BRD2, ABCE1, RPS27, CLIP1, MAPK12, SCN5A, CCL17, SELP,
SELPLG, SELENOP, SHH, SIM2, SLC1A5, SLC6A2, SLC6A8, SMARCE1, SNCB, SNCA, SRF, SRPK1, ABCC8, TAT, TERF2, NR2F2, THY1, TLR5, TPM1, TPO, CRISP2, TRAF6, TRH, TSC1, TYK2,
UBE2N, SCGB1A1, UGT1A, UGT2B15, UGT8, UQCRFS1, WAS, WNT2, XPA, XRCC5, MZF1, FZD5, CCDC6, RBM10, NAA10, AXIN1, CUL3, CUL1, LGR5, NUMB, HYAL2, ADAM23, ADAM15, ADAM9, TNFRSF6B,
TNFRSF10D, NRP2, KSR1, CDK5R1, BCL10, SLC13A2, ANGPTL1, RGN, CBFA2T2, MTA2, RPS6KA5, ROCK2, BAG3, CHD1L, CLCA2, KDM4A, RAB11FIP3, SART3, KMT2B, RNF144A, MTSS1, WDR1, CHAF1A, EDIL3, TRAP1,
TOB1, TNK2, RNF41, FLOT1, MSLN, ABCC4, TIMM17A, CLEC10A, CREB3, SEMA4D, SEMA3C, ANP32B, PROCR, SLC34A2, SPAG5, PDPN, IGF2BP1, PTGES3, MTHFD2, LYVE1, FASTK, STIP1, TMED10, KIF2C, NUS1P3,
PTENP1, ACOT7, TPX2, DAAM1, PHLPP2, RRP1B, ITGB3BP, PES1, SCRIB, GABARAPL1, PRDX5, GLCE, NOC2L, PTPN22, LATS2, DNAJC2, TSPAN13, RBMS3, BHLHE22, RABGEF1, MACROD1, ATAD2, MYLIP, ANKRD11, RACGAP1,
OSGIN1, SERTAD1, SLC40A1, DELEC1, ASAP1, RMDN1, DCDC2, GTSE1, CDK12, PTOV1, SOX18, PIMREG, DDIT4, EGLN1, ESRP1, WRAP53, CEP55, PRMT6, IMP3, QRSL1, SYBU, HDAC8, MYDGF, AKIP1, SPHK2,
PCBP4, GOPC, PAK5, CEMIP, ARFGEF3, CXCL16, NTN4, CLSPN, MRPL36, RAPH1, WDR77, BHLHE41, ADIPOR2, RTL10, VASH2, WLS, SLC19A3, ITIH5, SETD7, HM13, SOX7, MYCBPAP, DOT1L, CBX2, AFAP1-AS1,
ATAD1, MASTL, CGB5, CGB8, EPSTI1, EGLN2, SAT2, CYTOR, NLRP3, CYGB, NUS1, TWIST2, PDIK1L, RMDN2, RNF168, DACT2, PRSS55, CERS6, SLC13A5, HOXA-AS2, TMED10P1, TRIM59, BPIFA4P, FFAR4, MIR134,
MIR136, MIR211, MIR212, MIR216A, MIR224, MIR296, MIR302A, ZFAS1, MIR326, MIR338, MIR372, MIR378A, MIR382, MIR425, MIR448, MIR452, MIR493, MIR495, MIR483, MIR484, MIR486-1, MIR605, MIR608, MIR618, MIR630,
MIR663A, MUC5B, MIR671, C20orf181, MIR1246, HOTTIP, PGR-AS1, TPTEP2-CSNK1E, LINC01638, LOC110806263, MNS16A, LOC111589215, H3P17, SERPINA3, AANAT, AOC1, ACR, ACP3, ACTG1, ACTG2, ADA, ADAM8, AP2A1, AIF1, ALDH2,
ALPP, AMPH, SLC25A5, ANXA4, ANXA7, APOD, AQP1, TRIM23, ARSA, ATIC, ATP7A, BCAT1, BCYRN1, BGN, BHMT, BMPR1B, C1QA, C5, C5AR1, SLC25A20, CANX, CAPN1, CASP2, CBFA2T3, CBFB,
CD1D, TNFRSF8, CD38, CD70, CDK11B, CDC27, FOXN3, CHUK, CCR4, CCR6, ACKR2, COL5A1, CP, CR1, CRY1, CSNK2A1, CSTA, CTBP2, CTH, CYP2A6, CYP26A1, DAG1, DDB2, GSDME, SARDH,
DOCK1, DRD2, DUSP6, E2F5, EFNA5, EFNB2, EGR3, EIF4A2, ELN, MARK2, EMP1, EPHA4, EPHB1, ERCC6, ETF1, ETV5, EXTL3, F8, FANCF, FCGR2A, FECH, FES, FRK, FRZB, FTH1,
GBP2, GCG, KAT2A, GDF1, GEM, GLI3, GNB3, GNRH1, GPC1, GPD1, FFAR1, GSTA2, GSTZ1, GTF2H4, GTF3A, BRF1, GUSB, GYPA, HTT, HDC, HMGB2, HMGB3, HMGN2, HNRNPC, HOXA9,
HOXC11, HOXD@, HSD3B1, HSD17B4, HSPA1A, HSPD1, ID4, IDUA, IFIT3, IL5, IL13RA2, IRF3, IRF5, ITGAM, ITPR3, KCNMA1, KIR3DL1, LAD1, AFF3, LGALS8, LIMS1, LMO2, VWA5A, LPP, LYN,
TM4SF1, MXD1, MAOA, MAS1, MC4R, MCM7, MEOX1, MEST, SCGB2A1, MGAT5, KITLG, AFDN, MPST, MSX2, MT-CO1, MTNR1B, TRIM37, MVD, MYLK, MYO10, HNRNPM, NCAM1, DRG1, NEFL, NONO,
NUMA1, OCA2, OPRM1, P4HB, PBX1, ENPP1, PF4, CDK14, PGK1, SLC25A3, SERPINE2, PLA2G1B, PLAGL1, PLD1, PMAIP1, PODXL, PPP1R8, PPP2R2B, PPP3CA, SRGN, PROX1, RELN, KLK7, HTRA1, PSAP,
PSMD4, PSMD8, PTGFR, PTGIS, NECTIN1, PYCR1, RAB1A, RAB5A, RAD9A, RAN, RARG, RBBP6, RBP2, REG1A, RELB, RGS4, RNF5, RNH1, RORC, RPA1, RPA2, RPL17, RPN2, RPS6KA2, RPS14,
SORT1, S100A10, S100A11, SALL1, CCL8, CCL19, XCL1, SDC2, SEMA3F, SGCG, SIAH1, SKI, SLC2A3, SLC3A2, SLC12A3, SMO, SOD3, SOX5, SPINT1, SQLE, ST13, STAR, STAT2, STK3, SUV39H1,
SYP, TAL1, TAP1, TARBP2, ELOC, TCF3, CRIPTO, TDO2, TERF1, TFAP2B, TFDP1, TGFB3, THBS2, TIE1, TIMP4, NKX2-1, TK1, TNFAIP1, TPI1, HSP90B2P, CCT3, TRPC1, TRPC5, TTC4, TTN,
TYR, TYRP1, UBE2V1, UBE3A, SUMO1, SLC35A2, UPP1, USF1, TRPV1, VRK1, CLIP2, XDH, XPO1, SLC30A1, MAP3K12, SEM1, PSCA, PDHX, SLC7A5, GATD3, USP11, CDC7, FZD7, MAD1L1, SPOP,
STK24, PPFIA1, IKBKG, CBX4, PIAS1, MKNK1, PDE5A, TNKS, MBTPS1, TNFSF13, RAB11A, TNFRSF10C, TRIM24, FGF18, APLN, MCM3AP, WASF1, MAP3K14, PKD2L1, SART1, DDX21, UBE2L6, TRIP10, AIM2, MAP4K4,
FHL5, ATG5, TBPL1, PTGES, EI24, PRDX6, ST18, DCAF1, MAML1, SPATA2, HS3ST2, NR1H4, NR2E3, PDCD6IP, PARP3, ABCC5, PTPRU, ACTR2, BCAP31, G3BP1, TENM1, PSME3, SPRY1, FSTL3, SIGMAR1,
RACK1, CIB2, KAT5, ARL6IP5, OLFM4, ARFGEF2, MRPL28, CCT4, ST6GALNAC2, IGF2BP3, IGF2BP2, CLDN16, ADAM28, SPIN1, TLK2, KLK11, RIPK3, ADRM1, KAT7, ERLIN2, WDHD1, LZTS1, AKAP13, DDX20, SLCO2B1,
PARK7, OIP5, RRAS2, ITGA11, MLXIP, SIRT2, SMG1, STAB1, SULF1, MGA, KCNH4, CBX5, AMACR, ZMYND8, TRIM29, TMEFF2, SUN2, QPCT, BACE2, NELFB, FBXO22, FBXO10, HSPB8, SNORD44, RNF11,
CACYBP, GLS2, POLL, TMEM97, GIT1, HIPK2, UBE2T, NXT1, BRD7, CARD10, SENP1, PSMC3IP, NOP53, KLK12, NOX4, IL20, SOST, LINC00328, KCNK9, UBR5, CXXC5, VTA1, ACKR4, UFM1, LSR,
RTRAF, CMPK1, BCL11A, SHC3, FXYD5, ERRFI1, WNT4, PRMT7, PPP1R12C, CYP2W1, CT55, TUG1, RNF31, KIF26B, CDCA8, NAT10, SLC39A9, CHDH, FERMT1, AMBRA1, HIF1AN, TENM3, CHFR, SUSD2, DIABLO,
TMPRSS4, TCIM, PMEPA1, SMYD2, CEACAM19, CIAPIN1, PDXP, TWSG1, SLURP1, GFOD3P, RAB22A, ZBTB4, PLEKHB1, PRUNE1, IL21, TRPV4, SENP2, PBOV1, AFAP1, RINT1, MIIP, TNN, LRRC4, COP1, TMPRSS3,
TUT1, AHNAK, TRPM8, NOL9, PEAK1, LPCAT1, LINC00472, DHDDS, ZC3H12A, ASRGL1, RAB11FIP1, PDGFD, ST6GALNAC5, SESN2, KAT8, LOXL4, RHBDD1, RPAIN, HOPX, SNHG7, SLC22A16, PYGO2, CREB3L1, NAF1, CRB3,
KLHDC7B, SMYD4, C10orf90, TMEM132D, MSI2, CMPK2, ACVR1C, KCNH8, TAAR1, FOXR2, CACUL1, BCDIN3D, LINC00052, LYPD4, C1orf52, IL23R, SRARP, PLB1, CNTN4, AGR3, TMPRSS6, DDX53, SLC25A43, MPEG1, MARCHF8,
IL27, CASC2, TINCR, PGP, SCARA5, ACTBL2, MACC1, NDUFS7, PEDS1, PEDS1-UBE2V1, MIR100HG, MIRLET7G, MIR130A, MIR154, MIR181C, MIR188, MIR196A2, MIR199B, MIR25, MIR30E, MIR34C, BLID, MIAT, POTEKP, XRCC6P5,
MIR133B, MIR324, MIR330, MIR370, CISD2, MIR361, MIR379, MIR323B, MIR492, MIR526B, MIR502, POTEM, SNHG6, PRB2, MIR544A, HNRNPA1P10, MIR564, MIR660, MIR661, POTEF, MIR765, TEC, MIR300, MIR876, MIR216B,
MIR940, MIR944, MIR760, TRAP, MIR1258, MIR1271, PANDAR, GATD3B, CDR1-AS, SNHG14, RN7SL263P, LOC107228383, LINC02605, H3P9, ACLY, ACP1, ACP5, ACTN1, ACVRL1, ACYP2, PARP4, ADRA2A, ADRB1, ADRB3, GRK2,
AP2B1, AFM, AGTR2, ABCD2, ALOX15, AMD1, AMHR2, BIN1, ANCR, ANG, APBB1, APCS, AIRE, APOC3, AQP4, ARF3, ARHGAP1, ARHGDIB, ARNT, ARRB1, ARRB2, ASCL1, ASPH, ATHS, ATOX1,
ATP1B2, ATP2A2, ATP2B3, ATP2B4, ALDH7A1, ATP6V1C1, BAAT, BDKRB1, CFB, BNIP3L, BPHL, KLF9, C3, C4BPA, PTTG1IP, CA1, CA5A, CAD, CAMK2B, CAPG, CAPN2, CAST, CASP1, CBS, CCNC,
CCNF, CCNG1, CCNG2, CCT6A, CD6, CD69, CD81, CDC6, CDKN2D, CDR1, CENPA, CHGA, CHI3L2, CHIT1, CHRNA4, CLN3, CNR1, COL10A1, CPD, CRIP2, CRKL, CSHL1, CSN1S1, CSRP2, CST1,
CX3CR1, CYBA, CYC1, DAPK3, DBT, DCK, AKR1C1, AKR1C2, DDX1, DHX9, DDX10, CYB5R3, DKC1, DMD, DNAH8, HBEGF, DUSP2, DVL1, ECHS1, EDN3, EEF1A1, EFNA2, CELSR2, EIF4A1, ELF1,
EMP2, ENO2, ENPEP, EPS15, ERCC3, ERG, ETFA, ETV1, EXT1, F7, F9, F10, FAAH, ACSL1, FBN1, FCGR3B, FGF5, FGR, FHL1, FKBP1AP1, FKBP1AP2, FKBP1AP3, FKBP1AP4, FOXJ1, FMOD,
FOSL2, FRA7G, FRA16D, CENPI, FSHR, FUT1, FUT8, ACKR1, IFI6, GARS1, GBP1, GFAP, GFPT1, GHRHR, GJA3, GJA8, GLP1R, GLUD1, GLUL, GNA12, GNAS, GOLGA2, GOT1, UTS2R, GPR39,
GRK5, GRB14, PDIA3, GSPT1, GTF2H2, H1-0, HABP2, HAS1, HBB, HCLS1, HDLBP, MNX1, HLA-DQA1, MR1, HNMT, HNRNPA2B1, HOXA@, HOXA7, HOXA11, HOXB@, HOXB3, HOXB5, HOXC6, HPD, HPRT1,
ERAS, HSD11B1, HSPA9, HSPG2, HTR2A, IAPP, IRF8, MRPL58, IFI16, IFNA2, IGKC, RBPJ, IL2RB, IL4R, IL7R, IL15RA, IL16, TNFRSF9, ING2, INS, INSRR, PDX1, IRF7, ITGA2B, ITGA4,
ITGB5, ITGB6, JAK3, KCNA5, KCNH2, KCNN3, KIF2A, KIR2DS1, KIR3DL2, KNG1, KIF11, KRT6A, KRT7, KRT13, L1CAM, LAMC2, LCN1, LGALS3BP, LGALS4, LGALS9, LIG3, LOXL1, LPL, LRP5, LTB
